# Innate Immune System R-HSA-168249

Organism: Homo sapiens
Source: Enrichr library Reactome 2022
Set type: genes taking part in a curated pathway
Resource: https://reactome.org/download-data

Genes (1035):
DEFB128, REG3G, CAPZA1, SLC27A2, ABI1, SIGLEC14, DYNLL1, GLYAT, OSCAR, FRK, CD209, CNPY3, PGLYRP4, HMOX2, NME2, DOK3, NCK1, TBC1D10C, CUL1, PSMA5, PSMD10, ANPEP, DSPP, TLR8, CASP9,
BPIFB4, MUC5B, PLPPR3, CTSG, PDXK, DLC1, ATP6V0A2, PYGB, CD177, GMFG, PSME3, FCN2, PTPN11, ACLY, MUC19, RAP2B, TBK1, DCD, ARSA, LAMTOR1, PPP3CB, IKBKB, FYN, PIK3R2, ARPC4-TTLL3,
MS4A2, IRAK4, ADGRG3, NANOS2, EPX, LYN, CEACAM6, VAMP8, FPR2, RAB3D, POLR2L, C3, MCEMP1, TRIM25, LAMTOR2, TOMM70, ATP6V1B2, IST1, DDX3X, SERPINB6, COTL1, PTPN6, ADGRE5, CLEC12A, C3AR1,
GHDC, USP18, PRKCA, APP, QPCT, LGMN, CYSTM1, CD36, SERPINA1, USP14, CDC50A, ITPR1, CAP1, IMPDH2, ORMDL3, ADAM10, POLR2K, PSMD2, HSPA1A, ATP6V0E2, DEFB105A, NRAS, WASF1, CAND1, ATP6V1H,
S100P, SYK, CD33, LAMP1, IDH1, LPCAT1, ELMO2, CARD11, GOLGA7, PRKACG, VCL, VNN1, NIT2, CYFIP2, MASP1, ROCK1, UBE2D2, PSMD7, EEA1, TIFA, AGER, DEFB130B, PSMC6, DEFB135, CFHR1,
PSMD6, PIKFYVE, ATP6V1C1, MUC17, WASF2, ATP6V0D1, RNASE1, MS4A3, HVCN1, POLR3H, WAS, CARD9, RIPK2, COLEC11, ATP6V1D, NCR2, SLCO4C1, FOLR3, STOM, CD300A, MYD88, PSMA6, UBC, ITGAX, NFKB1,
NHLRC3, PRKACB, STK11IP, PTX3, ITM2C, NFATC1, ARHGAP45, TAB2, DIAPH1, ACP3, DSG1, CST3, PLAU, LILRB2, RNASE7, CASP10, IFNA16, IKBKE, UBA3, HRAS, MEF2C, MUC13, NBEAL2, GPR84, CD55,
CTSD, SRC, STBD1, ARPC5, KCNH8, ARHGAP9, CYLD, CPNE2, IKBIP, GNPDA1, PRCP, TXNDC5, HMOX1, GNS, CLEC7A, ATP8B4, SPTAN1, LRRC14, FPR1, DEFB124, ALPK1, PADI2, CRISPLD2, RAB24, RELB,
TMT1A, TLR7, DEFB107A, PIGR, ATP6V1B1, CLEC4E, TLR4, DEFB125, IFI16, FCN1, UBA7, NANOS1, PLAC8, CPNE1, DEFB121, NFKBIA, ASAH1, BPIFA2, JUN, PROS1, LYZ, NLRC5, CD63, CREBBP, DNAJC3,
DHX9, S100A1, MAP2K6, TAB3, VAPA, IFNA8, ATP6V1G2, HSP90AB1, ATP6V0B, ATP6V1G1, MAP3K7, IRAK2, HEBP2, CASP4, POLR3G, MYO10, BIRC3, ARPC2, COPB1, ORM2, ADA2, MUC6, DEFB115, DNASE1L1, C4BPA,
DYNC1LI1, C4B, PRKCSH, TMBIM1, MYO1E, KCMF1, CTSH, ARHGEF7, MAVS, RPS6KA3, CCR6, KIR3DS1, PSMA8, CRK, CTSC, CD59, UBE2D3, RHOG, ANO6, RNASET2, FADD, MYH9, NFATC3, FTL, CR2,
WASL, CFHR4, PPP2CB, PTPRC, CNN2, SLC7A8, ATG12, DTX4, RAB44, LTF, MGAM, YES1, GRB2, TANK, CTSL, ACTR2, DHX58, MANBA, AZU1, SEM1, VPS72, CSNK2B, ITLN1, VAV3, VAV2,
PECAM1, TNFRSF1B, EP300, DNM2, ITGAM, SURF4, CEACAM21, CEACAM8, DEFB104A, PSMB6, RAB14, CRCP, ISG15, SNAP25, LRRC7, CDC42, RHOA, ATP6V0A4, CEACAM1, PKN2, UBE2V1, FOS, PLCG2, IFNA7, RCAN1,
DUSP3, TXNIP, C8A, IFNB1, RAB31, CASP8, MAP2K7, QSOX1, NCF1, PGM1, DEFB132, PRSS3, MRE11, PFKL, CDA, PSMC4, PTGES2, PIK3CB, SIGLEC5, MAPK12, SERPINA3, CD300E, DNAJC13, BTK, NKIRAS2,
CFB, WIPF3, SLC2A5, MUC4, CCT8, MGST1, TNFAIP3, RNASE3, ATP6V0D2, IQGAP2, N4BP1, GRAP2, BIN2, SKP1, PSTPIP1, APEH, STK10, RAB7A, IFNA5, UBR4, LIMK1, FGA, AP2A2, MUC1, HLA-C,
DPP7, RNASE8, NANOS3, SIRPA, FCGR1A, LOC124905743, POLR3K, LY86, NLRC3, ATP6V1A, HUWE1, PYGL, S100A12, CD81, NCF2, FCAR, PANX1, LCK, SELL, FCER1G, S100A7A, C5, DDX41, MAP3K14, POLR3GL,
TLR5, DEFB134, COMMD9, AHSG, C8B, IRF3, MMP28, EEF2, PGM2, POLR2H, OTUD5, DEFB129, PSMB3, PGLYRP2, PRKCQ, PGRMC1, PSMA7, RASGRP1, LILRA3, MUC3B, BCL2L1, MAP2K4, SNAP29, DEFB131A, BTRC,
ARPC1A, GLB1, APAF1, ABI2, PPP2R1A, TNFAIP6, ALDOC, PLA2G6, PKM, CTNNB1, FLG2, GSDMD, ARPC1B, RAP1B, HSPA8, PLCG1, ZBP1, UBE2K, MASP2, RNF216, MBL2, HTN1, HTN3, GSN, GM2A,
SOS1, ERP44, C1QB, CD93, NOD1, RAB27A, MUC12, ALDH3B1, NLRX1, GDI2, PPBP, CD47, ACTR10, PSMB2, DEFB113, LILRA6, CPPED1, UNC13D, SDCBP, NLRP1, DEFB126, DDOST, NCKAP1L, ICAM3, SRP14,
IRAK3, HLA-E, PSMD12, VPS35L, ATP6V1F, GDNF, C1S, MAPK1, RNF125, PLPP4, CHI3L1, SIGLEC15, SEMG1, BCL10, UBE2M, LY96, MUC2, LRG1, CHIT1, DNM3, NDUFC2, IFNA2, IGF2R, CAB39, PPP2R1B,
VCP, RPS6KA2, WIPF1, TXN2, MEFV, TAX1BP1, C8G, PELI3, PLAUR, SARM1, HCK, DBNL, FBXW11, KIR2DS2, TSPAN32, CFHR5, SIGLEC9, TP53, RAB6A, ITGAL, GAB2, NLRP3, TRIM21, IFNA4, NDUFA2,
TMEM63A, MAPK14, IGLL5, NKIRAS1, PSMB5, STAT6, POLR3C, CRACR2A, TRIM56, PIK3C3, ACTR3, EGFL7, CGAS, C1QC, KLRD1, TTF2, SERPINB10, IKBKG, P2RX1, RNASE2, ATG5, PSMD5, PLD4, PIK3CA, PRDX4,
AGA, CR1, ATOX1, ATP6V1C2, RETN, TEC, POLR2E, CAPN1, PGLYRP1, CLEC4A, LEAP2, DEFA4, ATP6V0C, MYO5A, CYBA, FTH1, FGL2, IFNA17, SFTPA2, CD44, ORM1, GALNS, MOSPD2, PPP2R5D, S100A11,
DEFB136, CD53, MYO9B, SHC1, FUCA1, AIM2, NCKIPSD, HSPA6, FCN3, CTSV, NAT8, DEFB114, RPS6KA1, CYB5R3, MLEC, TIRAP, SYNGR1, SLPI, ICAM2, TRIM32, PAFAH1B2, B4GALT1, PYCARD, PSMC2, ABCA13,
PDPK1, PRKCD, PTPN4, ARL8A, PSMC1, HPSE, CD180, HLA-A, CYFIP1, CCL22, CTSA, GAA, TREM1, RNASE6, RBSN, LAMP2, APOB, TREX1, FCGR2A, IQGAP1, SIRPB1, CD58, TRAPPC1, S100B, DEFB118,
PSMC5, DEFA5, PLD3, COLEC10, RHOF, MUC21, CREG1, RAC2, DEGS1, PDZD11, BPIFB1, RAP1A, CAPZA2, ENPP4, PPP3CA, WIPF2, RAB9B, IRAK1, MAPK10, UNC93B1, CXCL1, HSP90AA1, MAP3K8, CFP, TXK,
ACTG1, VRK3, SERPINB1, SERPING1, TARP, TRPM2, ELANE, UBE2N, AOC1, AGL, DOCK1, KRT1, TYROBP, HOOK3, PPP3R1, DEFB123, CXCR1, CD300LB, IFNA14, IRF7, A1BG, ABL1, MNDA, SLC15A4, CASP1,
OLFM4, ITGAV, CSTB, TAB1, BPIFB2, KLRC2, PSMF1, ALOX5, VAV1, CLEC10A, KLRK1, NFKB2, TOM1, POLR3D, PTPRB, TLR1, HLA-B, BPIFA1, PGAM4, TOLLIP, CREB1, TRAF6, ATP6V1E2, CTSK, PI3,
MAGT1, TLR6, SVIP, PPP2CA, SNAP23, FGR, PKP1, PSMA2, ECSIT, TKFC, FGB, KIR2DS5, NAPRT, TMED7-TICAM2, XRCC6, DOCK2, HSP90B1, ATP6V0E1, DYNLT1, PA2G4, MAPK9, RASGRP2, C1QA, NFAM1, TLR10,
PSMC3, MUC15, SLC11A1, IFNA21, GNLY, POLR3B, JUP, RAB18, CCT2, RIGI, IFNA1, GLIPR1, GSTP1, XRCC5, CTSS, AAMP, IRAG2, LTA4H, CLEC4C, PPY, MALT1, MAPKAPK2, ATP8A1, SIKE1, TCIRG1,
LOC124904439, IFNA10, MAPK3, HRNR, ARPC3, GRN, CHAMP1, PIK3R1, DYNC1H1, PTAFR, PGLYRP3, TARM1, POLR3F, ANXA2, EEF1A1, NLRP4, ACTR1B, RPS6KA5, POTEF, TLR2, CHUK, OSTF1, CCR2, S100A8, MAPK11,
BPI, ARMC8, MAPK8, DHX36, DEFB106A, SLC44A2, NLRC4, IFIH1, POLR1D, PRKDC, PSMA3, CHRNB4, FCER1A, GGH, RELA, AP1M1, MAPK13, GZMM, PSMB1, PSMD4, TNIP2, C5AR2, P2RX7, PTPRJ, SERPINB12,
PRKCE, VTN, NFATC2, POLR2F, PSEN1, LBP, ATP6V1E1, POLR3A, MUCL1, ADAM8, LCN2, SCAMP1, KPNB1, CTSB, TLR9, PSMD13, RAB5C, HERC5, MMP9, GUSB, SAA2, AHCYL1, RAP2C, CPNE3, PSMB11,
CRISP3, CLU, DEFB103A, SOCS1, PSMB9, CEP290, IFNA6, PSMA1, MPO, CFI, ATP11B, CYBB, ACAA1, CLEC4D, LAIR1, C1R, NFKBIB, AMPD3, NCSTN, LGALS3, MUC5AC, DEFB110, BIRC2, ITCH, SERPINB3,
CANT1, PKN1, OLR1, PSMB10, STING1, VAT1, DUSP7, MAPK7, GSDME, PDAP1, RIPK1, ARSB, EPPIN, RIPK3, NF2, ADGRE3, DEFB130A, UBE2D1, TTR, CHGA, TRAF3, PELI2, DEFB112, COMMD3, ATP7A,
C5AR1, YPEL5, RAB10, CFH, TREM2, CD19, PRDX5, UBB, FUCA2, CFHR3, MYH2, S100A7, GCA, GYG1, PTPRN2, KIR2DS4, TSPAN14, TUBB4B, NCF4, MMP12, RAB3A, PLD2, TLR3, PRSS2, AKR1C1,
PPIE, MUC20, CCL17, SLC2A3, TMC6, PSME1, DGAT1, CLEC6A, C4BPB, DERA, SIGLEC16, PSMD3, ALAD, CKAP4, APRT, S100A9, RAB5B, PTK2, ATG7, TIMP2, TICAM1, CASP2, CLEC5A, PELI1, BCL2,
BST2, CD247, LCP2, AIFM2, PSMB8, RASGRP4, MAP2K3, CMTM6, PLA2G2A, FAF2, PIK3R4, CDK13, LAMTOR3, TUBB, BRK1, MAN2B1, PSME4, UBA52, LPO, BPIFB6, PPIA, TRIM4, LRRFIP1, TCN1, CALML5,
TMEM179B, ATP6AP2, NCKAP1, CFHR2, SIGIRR, BST1, MAPKAPK3, PSMD14, CDC34, ATP6V1G3, DEFB116, DEFB119, PSMA4, CALM1, ATP11A, POLR3E, CTSZ, NFASC, LOC112694756, MMP8, DUSP6, MUC7, FGG, TINAGL1, ELMO1,
RPS27A, FRMPD3, ITGB2, ITPR3, ILF2, DSN1, CD4, CD46, DNAJC5, IL1B, ATAD3B, DNM1, B2M, PCBP2, HMGB1, UBE2L6, ITPR2, C4A, HEXB, HGSNAT, CXCR2, PLEKHO2, RO60, NOD2, DEFA6,
RAB37, HNRNPC, NPC2, DEFB109B, AGPAT2, HSPA1B, PSMD11, REG3A, PRTN3, HOXC13, PSME2, ATP6V0A1, SPNS1, MUC16, PSMD9, DEFB4A, MAP2K1, BAIAP2, PSMD8, CD68, PDZD2, KCNAB2, DUSP4, CPB2, MEF2A,
PLPP5, DEFB127, PSMB4, SUGT1, RNF135, MAP3K1, PSMB7, ITK, WASF3, DEFB1
